Transcription factor: ZNF597 (zinc finger protein 597)
Species: Homo sapiens
Database: ChEA3 tissue library, colon
Content: genes co-expressed with the factor in samples of this tissue

Co-expressed genes (300):
RANBP6, ZBTB11, KLHL15, CCNT1, RLF, HSF2, TAF4B, ZNF184, ZNF92, ULBP3, FBXO33, ZNF77, PEX12, RPSAP52, SPATA31H1, SPTY2D1, NKRF, ZNF263, ADNP2, TMEM81, MEX3C, DBR1, GPR75, ZNF473, FOXD1,
MED26, ZKSCAN4, WDR47, AC016831.6, SUPV3L1, GTF2B, CCDC121, NKIRAS1, SIRT1, SNIP1, MSH4, NUP58, KATNA1, RRN3, HBS1L, ZSCAN21, NOCT, SMARCA5, SMG8, CNTF, ZBTB6, TENT4B, RBBP5, HSPA4, OVGP1,
INTS2, DLX2, HOMER1, ZSCAN12P1, POLG2, SDE2, PIP5K1A, YRDC, CFAP43, SLC38A2, ARL13B, RP11-849F2.7, TMEM38A, TWF1P1, CFAP53, POLR1F, KANSL2, ATP6V1E2, PLD6, SMU1, ZNF35, IFNWP2, B3GALNT2, KCNT1, PAPOLB,
DIPK2A, CBX8, TNFRSF10D, FANCM, GPR3, MPP3, PCDHAC1, ABL2, SLC7A5P1, RP11-1035H13.3, ERCC6L, CBARP, PRX, ZNF670, SAMD8, HSPD1P10, SENP3-EIF4A1, ALOXE3, TEX10, ZNF143, FNIP1, ATP6V1A, KRTDAP, PMAIP1, DIS3,
NUFIP1, IFITM10, RSL1D1, AMD1, RP11-174O3.1, MINAR1, TIGD3, CCDC138, DUSP4, ARHGAP19, ULBP1, ZNF79, CFAP161, CFAP45, CLP1, CCSAP, DNAH10, DNAJA1, ZNF878, SYCP2L, MATCAP2, GUCY2D, FOXN2, FANCB, CFAP20,
SLC39A6, EID2, ZNF281, LATS2, RP11-728K20.1, MFAP3L, ZNF485, SREK1IP1, THAP1, PALS2, SMG1P2, DAGLB, AC007279.2, RPSAP61, HIPK4, TMED7-TICAM2, TCEA1P4, MGME1, RP11-342M1.6, RBAK, GAS2L3, RPL22L1, B3GNT4, DNA2, RAET1L,
DYNC1LI1, ATP6V1E1P1, TXNL4B, KLHL11, PPAT, LRRC8E, PLK2, TRIT1, BAZ1A, RNF148, CCDC59, CD55, MTF2, LRRC37A15P, DNAI2, YWHAQP7, ALKBH1, CCNB1IP1P1, RPS6KB1, ATP6V1H, GPR156, CCDC62, ZNF286A, CHRNA10, AC024937.2,
CRYBA1, METAP2, HNRNPCP1, RP11-102M11.1, EIF2S1, TRIM23, RPL32P29, RPL4P6, EPOP, GATC, YME1L1, HRNR, NUTM2E, PCDHA8, BBS10, DUSP14, TRIM37, TRIAP1, PPM1D, BTG3, DBIL5P, ANKRD42, NUP153, RIOK1, PPIL4,
CAMSAP1, NFYA, ZNF324, NUTM2F, FNDC7, EXOC8, CSTF3, GNPDA2, NUP210L, ALLC, ASB10, SLC22A16, NOC3L, HSP90AA6P, IL27RA, CDKL4, PSD2, SLC6A3, ADAM5, HASPIN, SLCO1B7, RLIM, KCNS1, BZW1P2, ABCE1,
ATP6V1C1, ETF1, ZSCAN32, SKA2, POLH, CYB5D1, TMX2P1, MASTL, ZNF616, RP11-723O4.6, CDCA2, SLC6A13, C4orf46, SPMAP1, HAT1, SPATA22, NUP98, SLC25A20P1, TMPRSS9, CCDC126, RP11-959F10.6, RAB33B, RP11-792A8.1, AASDH, VHLL,
RP11-125O5.2, RP11-361M10.3, RLIG1, USPL1, NUP54, PITHD1, CDC25A, RFPL3S, TBK1, VRK1, RPS27P29, PSMD12, ADPRHL1, ABCA11P, ALKBH8, RP11-723O4.3, AC107982.4, RHOT1P3, PMS2P6, IFNA12P, PSMD6, TEKT3, PKDREJ, GARIN5B, ZNF410,
RTN4R, FOXD4L1, RP11-355O1.7, ZNF34, UNC5A, SNX16, C20orf173, CTD-3138B18.4, SPINK8, POLB, PLLP, DDX3X, DCDC2B, PMS2, ZC3H15, OSBPL8, WDR75, ZNF280C, ZBTB21, AL022067.1, LIN54, PPP4R2, LSG1, FKBPL, TTC41P
